# L-asparagine:sodium symporter activity

Organism: Macaca mulatta
Source: Gene Ontology annotations
Aspect: molecular function
Evidence codes: IEA electronic annotation

Enables the transfer of a solute or solutes from one side of a membrane to the other according to the reaction: L-asparagine(out) + Na+(out) = L-asparagine(in) + Na+(in).

Genes annotated directly (1):
- SLC38A7 (solute carrier family 38 member 7): enables, IEA

Identifier: GO:0140901
Synonyms: asparagine:sodium symporter activity; sodium:asparagine symporter activity; sodium:L-asparagine symporter activity
Parent terms: is a neutral L-amino acid:sodium symporter activity; is a L-asparagine transmembrane transporter activity; is a alanine:sodium symporter activity
